microRNA set: positive regulation of viral genome replication
Species: Homo sapiens
Database: miEAA, miRPathDB GO Biological process mature

microRNAs (9):
- hsa-miR-15a-5p
- hsa-miR-4272
- hsa-miR-195-5p
- hsa-miR-26a-5p
- hsa-miR-1-3p
- hsa-miR-17-5p
- hsa-miR-503-5p
- hsa-miR-15b-5p
- hsa-miR-877-5p
